Organism: Homo sapiens
Source: singleCellBase
Tissue: Oral

Markers, PMID 32094336 (3):
ENG, VWF, PECAM1

Cell type: Endothelial cells, Oral
Papers: High expression of ACE2 receptor of 2019-nCoV on the epithelial cells of oral mucosa
